carboxy-lyase activity
Gallus gallus, Gene Ontology annotations

Catalysis of the nonhydrolytic addition or removal of a carboxyl group to or from a compound.

Identifier: GO:0016831
Synonyms: decarboxylase activity
Parent terms: is a carbon-carbon lyase activity
Child terms with annotated genes: aminocarboxymuconate-semialdehyde decarboxylase activity (1); adenosylmethionine decarboxylase activity (1); aromatic-L-amino-acid decarboxylase activity (1); diphosphomevalonate decarboxylase activity (1); glutamate decarboxylase activity (3); histidine decarboxylase activity (1); methyl/ethyl malonyl-CoA decarboxylase activity (1); ornithine decarboxylase activity (2); orotidine-5'-phosphate decarboxylase activity (1); phosphatidylserine decarboxylase activity (2); phosphoenolpyruvate carboxykinase activity (2); phosphopantothenoylcysteine decarboxylase activity (1); phosphoribosylaminoimidazole carboxylase activity (1); sulfinoalanine decarboxylase activity (1); uroporphyrinogen decarboxylase activity (1); oxaloacetate decarboxylase activity (2); D-dopachrome decarboxylase activity (1); aconitate decarboxylase activity (2); UDP-glucuronate decarboxylase activity (1); malonyl-CoA decarboxylase activity (1); 4-hydroxy-3-methoxy-5-polyprenylbenzoate decarboxylase activity (1)
Aspect: molecular function
Evidence codes: IBA biological aspect of ancestor; IEA electronic annotation; ISS sequence or structural similarity

Genes annotated directly (2):
- ECHDC1 (ethylmalonyl-CoA decarboxylase 1): enables, IBA; IEA; ISS
- GADL1 (glutamate decarboxylase like 1): enables, IEA; IBA

Genes annotated directly: enables, IEA (9):
- GAD1 (glutamate decarboxylase 1)
- ACMSD (aminocarboxymuconate semialdehyde decarboxylase)
- CSAD (cysteine acid decarboxylase)
- AZIN2 (antizyme inhibitor 2)
- DDC (dopa decarboxylase)
- GAD2 (glutamate decarboxylase 2)
- MVD (mevalonate diphosphate decarboxylase)
- HDC (histidine decarboxylase)
- COQ4 (coenzyme Q4)

Further genes annotated to more specific terms (19):
- ACOD1L (aconitate decarboxylase 1-like)
- DDTL (D-dopachrome tautomerase-like)
- PCK2 (phosphoenolpyruvate carboxykinase 2, mitochondrial)
- UXS1 (UDP-glucuronate decarboxylase 1)
- GOT1 (glutamic-oxaloacetic transaminase 1)
- ODC (ornithine decarboxylase)
- AMD1 (adenosylmethionine decarboxylase 1)
- UROD (uroporphyrinogen decarboxylase)
- AZIN1 (antizyme inhibitor 1)
- ACOD1 (aconitate decarboxylase 1)
- UMPS (uridine monophosphate synthetase)
- PCK1 (phosphoenolpyruvate carboxykinase 1)
- PPCDC (phosphopantothenoylcysteine decarboxylase)
- PAICS (phosphoribosylaminoimidazole carboxylase and phosphoribosylaminoimidazolesuccinocarboxamide synthase)
- MLYCD (malonyl-CoA decarboxylase)
- FAHD1 (fumarylacetoacetate hydrolase domain containing 1)
- GLUL (glutamate-ammonia ligase)
- PISD (phosphatidylserine decarboxylase)
- ME1 (malic enzyme 1)
